Gene group: StAR related lipid transfer domain containing (STARD)
Species: Homo sapiens
Database: HGNC gene groups
Description: References: PMID:15976441.
Identifier: HGNC group 759

Members (15):
ACOT11, ACOT12, CERT1, DLC1, PCTP, STAR, STARD10, STARD13, STARD3, STARD4, STARD5, STARD6, STARD7, STARD8, STARD9
